PL4
Homo sapiens, Harmonizome dataset COSMIC Cell Line Gene Mutation Profiles

cell line derived from -666 (Catalogue of Somatic Mutations In Cancer)

Set type: cell line
Association: gene-cell line associations by mutation of gene in cell line
Measurement: gene mutation by data aggregation

Genes (310):
ACSS3, ADD2, ADGRB3, ADORA2B, AGA, ALDOC, AMPD2, ANKFN1, ANKRD17, ANKRD30A, ANKRD36C, AQP11, ARAP3, ARHGAP5, ARSI, ARSJ, ASH1L, ATAD3C, ATP11A, ATP13A1, ATP6V1B1, AXIN2, BICC1, BICRAL, BIRC6,
BORCS5, BTBD8, C3, CACNA1I, CARMIL3, CASZ1, CCAR1, CCDC85A, CD163, CD79A, CDAN1, CDC16, CDC27, CDH22, CEP104, CEP126, CEP152, CFAP44, CFAP65, CHRNB3, CLASP2, CLSTN1, CNOT1, COL11A2, COL16A1,
COL19A1, CPNE6, CR1, CSF1R, CSH2, CSHL1, CTNNBL1, CTNND2, CXCR4, CYC1, CYFIP2, DCAF8L1, DCLK1, DENND3, DGKH, DHRS9, DLEC1, DMD, DNAH10, DNAH2, DNAJC11, DOCK2, DPF1, DUOX1, ECHDC2,
EIF4G3, ELN, EPB41L1, EPB41L3, ERGIC2, FABP3, FANCE, FAT2, FAT3, FBXO15, FCRL5, FLG, FLT3, FMN1, FMN2, FOXRED1, FRMD3, GAB1, GDF2, GGNBP2, GIT2, GLI1, GLMN, GLYAT, GLYR1,
GPR31, GPX6, GRIA4, GZMK, HACE1, HCRTR1, HDAC8, HECW1, HEMK2, HERC2, HFM1, HLA-C, HLA-G, HMCN1, HOXA11, HOXA2, HSDL1, HSPA1L, HSPBAP1, IFT80, IL17RC, ILK, INF2, ING5, IPO4,
IRF2, ITGA4, ITIH6, JAKMIP2, JPT1, KCNH5, KCNRG, KDM5A, KIF18B, KIF21B, KIRREL3, KLHL24, KMT2A, KMT2C, KRAS, KRT6B, LAMA1, LCE1D, LHFPL6, LRP4, LRPPRC, LRRTM4, MAP3K13, MAP3K14, MAPK9,
MAPKBP1, MBP, MC3R, MCTP1, MCTP2, MED1, MEGF6, MLF1, MOV10L1, MRGPRX2, MTFR1, MTUS2, MUC4, MYBPHL, MYCBP2, MYH2, MYH7B, NANP, NCOR1, NEB, NEU4, NFE2L2, NHP2, NOMO3, NOP56,
NOS1, NRXN1, OR13A1, OR4C5, OR4D5, OR4K15, OR4K2, OR4X1, OR51B4, OR52I2, OR56B4, OR5I1, OR8H1, OR8J1, OVCH2, P3H2, PAH, PAK4, PALM3, PARVB, PBX2, PCDH11X, PCDH15, PCDHA7, PCSK5,
PDZD2, PHAX, PHF3, PIK3CG, PIK3R4, PIN4, PLA2G12A, PLAAT5, PLCG2, PLEC, POLK, POLR3G, PPM1A, PRELP, PRKD2, PROKR2, PSG8, PTPRF, QSER1, RASGRF2, RBM10, RIF1, RIGI, RPS19BP1, RPS6KL1,
RTL1, RXFP2, RYR1, SALL2, SCN2A, SCN3A, SDK2, SDS, SENP8, SEPTIN12, SGK1, SINHCAF, SLC22A25, SLC24A1, SLC25A10, SLC25A11, SLC2A13, SLC35A2, SLC35G5, SLC5A11, SLC6A4, SLCO4C1, SLF1, SMTN, SNX32,
SPAG5, SREBF2, SRRM2, STK10, SVEP1, SYN3, SYNE2, TARDBP, TBCE, TENT5C, TEX35, THBS3, THSD7A, THSD7B, TLE6, TMC5, TMEM201, TMPRSS15, TNIK, TONSL, TP53, TRHDE, TRIM22, TRIM55, TRIP4,
TRMT2B, TRPS1, TSHZ2, TTN, U2SURP, UBA1, UBR4, UMODL1, USP16, VANGL2, VPS13C, VPS16, VPS45, VTN, VWA2, WDR24, WDR72, WFS1, WNT16, WNT4, XDH, ZC3H12B, ZC3H7A, ZFAND4, ZNF106,
ZNF236, ZNF333, ZNF337, ZNF474, ZNF562, ZNF587, ZNF606, ZNF676, ZNF721, ZNF81
